Gene set: MP_ABNORMAL_RENAL_URINARY_SYSTEM_PHYSIOLOGY
Species: Mus musculus
Database: MSigDB 2026.2.Mm, Mammalian Phenotype Ontology
Description: any functional anomaly of any of the organs or tissues responsible for fluid volume regulation, regulating electrolytes, maintaining acid-base homeostasis, and elimination of water and water soluble waste products in an organism
Exact source: MP:0005502

Members (707):
Socs1, Nphp3, Lyst, Klhl3, Myo1h, Gne, Pde1a, Pkn1, Slc15a2, Slc14a2, Trim21, Cth, Lep, Tpi1, Nfe2l2, Idua, Ctsa, Ar, Cyp11b1, Pax2, Clu, Fxyd4, Cacna2d2, Mafb, Crim1,
Tal1, Unc93b1, Lhcgr, Ctbs, Gnas, Parp1, Xdh, Slc4a1, Hgd, Zfp950, Fas, Dapk1, Cyp4a14, Slc16a10, Siglec15, Cd63, Nedd4l, Clmp, Serpine1, Cyp11b2, Mir204, Cxcr3, Gldc, Wtip, Syce1,
Rc3h1, Wnk1, Umod, Fah, Lpo, Phex, Whamm, Gstz1, Dio1, Gprc5a, Tpcn1, Slc5a5, Clic5, Mocs1, Ift88, Fam210b, B4galt1, Trp63, Ikzf3, Uox, Jak1, Aldh2, Fermt1, Hspa4l, Pomc,
Mmut, Trpv1, Adamts1, Upk2, Pex2, Foxc2, Car2, Slc22a1, Acadl, Mep1b, Ptprc, Or2y1g, Cd209b, Slc7a7, Scube3, Ren1, Ids, Mrgpre, Bcat2, Tnfrsf13b, Tshz3, Sctr, Mir21a, Mdk, Mocs2,
Vps33a, Galns, Gdf15, Bsg, Upk3a, Pdcd1, Ppox, Plcg2, Comt, Hnrnpd, Gcm2, Mir192, Relb, Slc6a19, Man2b1, Gm26330, Khk, Scnn1g, Fn3k, Vsig4, Lamb2, Efs, Fbn1, Ncoa1, Mafa,
Thra, Mocos, Kirrel1, Prkar1a, Slc4a8, Cys1, Nphp1, Myd88, Tac1, Psap, Pxmp2, Dio2, Maob, Bsnd, Hoxb3os, Lpin1, Ptpn22, Ash1l, Chst14, Fgl2, Lin7c, Invs, Avp, P2rx4, Gata5,
Map3k14, Lrpap1, Ace, Gramd1c, Mtus1, Kcnma1, Ethe1, Braf, Lepr, P4htm, Spp1, Ccni, Shpk, C1qa, Hps4, Cep290, Cdk4, Polb, Atp6v0a4, Adck2, Bbs10, Dmp1, Cdkn1c, Ilk, Upp1,
Lrrk2, Wipf1, Hmox1, Prkcd, Fen1, Ahr, Pygm, Socs2, Hadha, Nphs2, Cd55, Slc25a23, Ppp3ca, Hoga1, Man2a1, Slco1a1, Podxl, C4b, Lama5, Ncoa3, Slc28a1, Aqp3, Gpr68, Actn4, Ifng,
Tlr8, Mks1, Abcc2, Mrpl51, Trpv4, Vdr, Kcnj10, Fgfrl1, Rassf5, Slc46a1, Lrba, Tlr4, Atp12a, Prkdc, Zscan10, Coro2b, Kctd1, Fuca1, Xpnpep1, Wnt3a, Enpp6, Smarcal1, Nek7, Agxt, Traf3ip2,
Slc22a8, Aqp4, Serpina3k, Sirt1, Elp1, Grn, Hells, Bag6, Ermp1, Calca, Atp6ap2, Gpr132, Asah1, Scarb2, Gamt, Adm, Slc10a1, Slc1a1, Chrm3, Myh1, Osr1, Apcs, Pttg1, Maf, Oat,
Akr1a1, Slc2a9, Cldn7, Slc39a8, Slc38a2, Hmbs, Map3k15, Cavin1, Chga, F2r, Asb4, Stub1, Rrm2b, Golm1, Lrrc55, Cd44, Aqp11, Tgfb1, Dtnbp1, Uros, Myh9, Cyp19a1, Stk39, Tlr2, Gas6,
Abcc4, Serac1, Sgpl1, Hprt1, Fan1, Dlg1, Slc52a3, Agpat1, Slco1a4, Sugct, Ptger1, Hps1, Cnnm4, Afmid, Nos3, Arhgdia, Pepd, Sostdc1, Adcy6, Kcnk1, Lgr4, Dspp, Wnk4, Gpr4, Hpx,
Klk14, Tusc2, Sdccag8, Ank1, Hspa1b, Chrnb4, Tnnt3, Cacna1c, E2f2, Sim1, Hnf1a, Slc13a1, Slc33a1, Mmp17, Avpr2, Tiparp, Itga1, Neurog3, Slc7a9, Ptgs2, Fto, Pou3f3, Grhpr, Pla2g4a, Magi2,
Agtr2, Mtnr1a, Slc26a7, Slco2a1, Nos1, Gpx7, Plxnb2, Wnt4, Cfh, Efna4, Ncoa7, a, Oit3, Slc26a1, Renbp, Pla2g6, Bloc1s6, Slc4a5, Ddr1, Slc4a11, Mta2, Gdnf, Myh11, Scarf1, Grk6,
Myo1e, Slc5a8, Arsb, F2rl1, Mfge8, Rragc, Lamc1, Arid5b, Lat, Sh3yl1, Rtn3, Mettl16, Ercc1, Cd59a, Slc5a2, Ido1, Col4a5, Drd3, Oxgr1, Aldh5a1, Cd59b, Fasl, Cebpd, Lgals3, Prkaca,
Dnajc3, Clcn5, Vegfa, Il1r1, Wwtr1, Insl5, Cdkn1a, Col4a1, Actg2, Tnip1, Hadh, Id2, Neu1, Cyp2c23, Cfhr1, Naglu, Tfcp2l1, Aga, Bicc1, Mas1, Pip4k2c, Aprt, Pkd1, Qprt, Pacsin2,
Nxph4, Otc, Cybb, Rasgrp1, Hal, Lrp2, Scd1, Wdr83, Pja2, Bdkrb2, Cisd2, Lcn2, Slc5a1, Pcbd1, Trpv5, Prodh2, Ak6, Lactb, Foxo3, Nek8, H2-Ab1, Npr3, Aplnr, Zfp219, Glis2,
Nmnat2, Pdgfb, Corin, Dbt, Slc34a3, Pnp, Cx3cr1, Bmp2k, Bcl2l11, Vezt, Gusb, Mpv17, Cd300lb, Upk1a, Nppa, Acads, Tns1, Il12rb2, Stat5b, Defb1, Esr2, Slc5a10, Nox4, Ccs, Rhpn1,
Nphs1, Slc4a4, C1galt1, Kcnk5, Hpd, Sptb, Spta1, Drd2, Insr, Pdc, Npl, Irx1, Galc, Myo9a, Lcat, Mgat2, 4933425B07Rik, Mep1a, Ptger3, Slc34a2, Akap11, Lmod1, Slc3a1, Scnn1b, Hsf2,
Orm2, Top3b, Slc4a9, Clec2h, Clcn2, Ptgs1, Adipoq, Gadd45b, Slc38a3, M6pr, Slc12a7, Dst, Il4, Stat4, Galnt3, Agtrap, Ptms, Vav2, Cldn4, Cyp27b1, Cebpb, Tmem174, Stk36, Rgs4, Col4a3,
Atp6v1b1, Aqp1, Bloc1s5, Sucnr1, Mmp14, Btd, Fat4, Prkaa2, Cav1, Mlx, Slc13a2, Bloc1s4, Gatm, Met, Ins2, Zfyve26, Pcca, Maz, Slc26a4, Adora3, Slc19a3, Cyp2j5, Ampd2, Was, Kcnmb1,
Htr3a, Prdx6, Col4a4, Grm1, Adck5, Irs2, Clcnkb, Cd151, AA467197, Mark2, Adora1, Cr1l, Alms1, Pi4k2a, Gcg, Rpl22, Apela, Dhtkd1, Ggt1, Sprr1b, Nfat5, Wdpcp, Fgf23, Slc12a1, C3,
Esr1, Cxcr4, Cldn16, Adcy3, Stat3, Tgfb2, Smad3, Slc25a19, Pik3c2a, Aqp2, Slc23a1, Gnb1l, Cd72, Dtx1, Pkhd1, Wt1, Slc34a1, Nos2, Tulp3, Nlrp6, Slc6a18, Tlr7, Gprc6a, Hsd17b11, Clcnka,
Gstk1, Mir379, Coro1a, Trex1, Bcl2, Metrnl, Poc1a, Pkd2, Dnase1, Agtr1a, Foxi1, Itsn2, Dcn, Cd1d1, Notch2, Slc26a6, Sgk1, Krt7, Txnip, Fryl, Klf15, Akr1b1, Hr, Slc9a3, Klhl2,
Tnfaip2, Sod2, Fcgr2b, Slc22a12, Gen1, Cldn17, Dsel, Vamp8, Coro1c, Aqp7, Fam217b, Agt, Nr3c2, Hras, Scamp5, Rin3, Drd5, Col2a1, Ccr2, Hp, Hps5, Ighm, Colec11, Emcn, Vav3,
Mitf, Kit, Scara5, Nherf1, Dusp22, Cald1, Lgmn, Gck, Guca2b, Lyn, Mtss1, Thbs1, Slc14a1, Gcdh, Ro60, Rhcg, Nt5e, Slc12a3, Syk, Tfap2b, Gt(ROSA)26Sor, Rxfp4, Abca1, Cltrn, Ccr1,
Cd2ap, Hsf2bp, Hacl1, Pgm3, Gipc1, Zmym2, Gk, Rbm4b, Scgb1a1, Ifih1, Ccdc198, Trpm7, Cyp4a10, Lmna, Ncf2, Ret, Sprr3, Gucy2g, Cyp24a1, Kcnj1, Ptpro, Gadd45a, Cldn2, Arfip2, Cyp4f14,
Tnfaip3, Aldh4a1, Cln3, Pah, Acad8, Ccdc78, Prkag2, Lpin3, Neurod1, Rhbdl2, Tns2, Ano1, Pla2g2d, Slc22a6, Ttc7, Casr, Slc22a5, Pdss2, Hsd11b2, Bhmt, Slc17a3, Eci1, Galnt11, Pde8b, Pdgfrb,
Asl, Hpse2, Slc25a13, Hgsnat, Abcg2, Chrna3, Tank
